Organism: Homo sapiens
Source: Harmonizome dataset HPO Gene-Disease Associations
Set type: phenotype
Association: gene-phenotype associations by mapping disease genes to disease phenotypes
Measurement: association by data aggregation

Genes (8):
- PLEKHG5 (pleckstrin homology and RhoGEF domain containing G5)
- ALS2 (alsin Rho guanine nucleotide exchange factor ALS2)
- SETX (senataxin)
- MATR3 (matrin 3)
- C9orf72 (C9orf72-SMCR8 complex subunit)
- C19orf12 (chromosome 19 open reading frame 12)
- DCTN1 (dynactin subunit 1)
- SIGMAR1 (sigma receptor chaperone 1)

Gene set: abnormal lower motor neuron morphology
Any structural anomaly of the lower motor neuron. (Human Phenotype Ontology, HP_0002366)
Link: http://compbio.charite.de/hpoweb/showterm?id=HP:0002366
